Organism: Homo sapiens
Source: ChEA3 tissue library, heart
Content: genes co-expressed with the factor in samples of this tissue

Co-expressed genes (300):
KANSL1, ZNF445, TNRC6B, FAM193A, HTT, MIDEAS, ZXDC, MTOR, MDM4, NOL9, RBSN, DNHD1, ERC1, ZZEF1, AGO3, TTC28, AFF1, MRTFB, RBM28, CBFA2T2, ZNF318, SSBP2, CHD6, SCAF8, ZNF236,
NCOA2, SPTBN1, ASH1L, SPG11, HIPK1, PRPF8, UBN2, SZT2, LMTK2, PCDHGB7, TNRC6C, ANKRD17, ZNF587, RALGAPA2, TCEANC2, LRRC57, PIK3C2B, MTR, SLC60A2, FOXJ3, RBM33, GIGYF2, HINFP, HERC2, ZBTB25,
EMSY, SON, CHD2, MTRFR, ZNF592, ZCCHC14, NR2C2, HUWE1, HELB, UVSSA, KIF1B, ZSCAN25, ZKSCAN3, SOCS7, ZFYVE26, CLASP1, OTULIN, TNRC6A, DYRK1A, NUP98, MTPAP, DIDO1, ARHGEF11, ZNF431, TFDP2,
RAD54L2, SPEN, RAPGEF2, CYB5R5, LINC02210, CDK5RAP2, C15orf40, PCDHA4, ZNF606, GARRE1, KMT2D, ASXL2, CEP104, SETD2, HDAC4, RP11-169L17.3, SYNRG, TRMT10B, UBR4, ATP11A, WDFY2, PCDHB13, RPRD2, CEP350, KMT2C,
IBA57, MSH5, ZSCAN30, USF3, PDE6A, AMBRA1, BDP1, PHLPP1, KAT6B, HIP1, ZNF652, GATAD2B, MBD5, SENP5, HIPK2, ARHGAP31, GK5, MAP3K4, ZNF562, ZNF460, RPS20P22, ZNF507, ARFGEF2, ATF7IP, MRPS17P1,
CDK13, BCAS3, BMPR1A, RP11-274B21.1, ZNF483, INPP4A, SMYD4, DSP, PRDM15, SPTAN1, MSL2, AMER1, GTF3C1, WNK1, PHF12, ZNF426, TUT4, SSH2, NCBP3, NIPBL, PHC3, MSI2, WDFY3, TNKS, MTCL2,
ITPR1, ZNF26, CHD8, UBE4A, ZNF91, ELF2, FBXL18, NPFFR1, OR7D2, RP11-454F8.2, PHACTR4, ZNF776, UNC13B, CCDC40, UBR5, ZNF333, ARHGAP35, TBC1D24, MLLT10, ARID2, PCDH7, ATXN2, CAMSAP1, RP11-536C10.3, CRKL,
HECTD1, SUDS3, GON4L, ZBTB8B, LATS1, RASAL2, MAGEB10, ATAD2B, PCDHGC4, SETBP1, RGS12, KMT2A, MPDZ, STK3, KLRD1, AC073333.1, HERC1, CNOT4, RNF168, REV3L, DICER1, SIDT1, ZDHHC15, ZNF516, AKR1B15,
ZNF407, ZNF532, ZNF7, ITK, C4BPB, CREG2, AL023806.1, CEP43, BCL2L14, MGAT5, ASB3, FBXO42, C6orf163, SATB1, NUP153, FAM120C, IRS1, CRYZL1, CDKL5, ARPIN, ZNF429, GINS3, GRK3, BBS1, PCNX1,
ALG9, DNAH1, UBE4B, TJP1, SMG1P3, PCDHGB8P, HNRNPA1P54, SP1, EXOSC6, BTBD7, ANKRD10, AGO1, TSHZ2, TBC1D5, UBAP1L, MARCHF6, MYO9A, SPATA6L, MEIOC, NCOA6, ZNF708, IGF1R, WDR27, RUNX1T1, JMJD1C,
C20orf144, ZNF141, LCLAT1, SLC25A21, TAMM41, PDE12, WDR20, IGSF9B, CCDC122, RP11-437B10.1, ENOSF1, GDAP2, SVIL, RSPH3, CNKSR3, PROM2, BICRAL, SLC37A2, GPALPP1, TCP11L2, GLIPR1L2, MED12, GPR82, VWA5B1, CELF1,
CTCFL, GYG2P1, SAG, KMT2E, AL365202.1, MTO1, PBX1, PALM2AKAP2, YWHAQP5, NCOR1, C8orf44, SPATA31G1, PDZRN3, ARFGEF1, ZBED6, ICE2, DCAF1, MAGI1, SYTL1, TMEM213, SLC52A1, BRD10, PI4KA, FANCC, RNFT2

Transcription factor: RREB1 (ras responsive element binding protein 1)
